Transcription factor: NEUROG3 (neurogenin 3)
Species: Homo sapiens
Database: ChEA3 tissue library, cervix
Content: genes co-expressed with the factor in samples of this tissue

Co-expressed genes (300):
RP11-406A20.5, OR52E6, RP6-204F4.2, OR2J2, AC127383.1, AARS1P1, ABC12-47043100G14.2, ABC9-43961700F1.1, ABCB10P1, ABHD17AP8, AC002127.2, AC004386.3, AC004866.1, AC005042.1, AC005176.3, AC005357.1, AC005626.3, AC006070.12, AC006133.3, AC006133.7, AC006328.1, AC006335.10, AC006335.6, AC006366.3, AC006390.4,
AC006445.1, AC006499.9, AC006987.5, AC006989.2, AC007115.3, AC007274.2, AC007274.5, AC007322.1, AC007322.3, AC007322.5, AC007322.7, AC007742.3, AC007967.3, AC007967.4, AC008173.1, AC008622.1, AC008641.1, AC008746.10, AC008984.5, AC009121.1, AC009161.1, AC009237.13, LINC03052, AC009237.4, AC009237.5,
AC009237.6, AC009491.1, AC009491.2, AC009494.3, AC009892.2, AC009892.5, AC009892.9, AC009947.2, AC009965.1, AC010086.5, AC010141.1, AC010141.4, AC010141.6, AC010141.8, AC010153.3, AC010518.2, AC010518.3, AC010655.1, AC010731.6, AC011233.2, AC011380.1, AC011998.2, AC012005.2, AC012075.1, AC012363.1,
AC013269.5, AC013442.1, AC016694.2, AC016734.1, AC016907.2, AC016991.1, AC017019.1, AC018880.2, AC018892.8, AC018902.1, AC019185.3, AC022210.1, AC023128.2, AC023274.4, AC023274.6, AC024361.1, AC026449.1, AC037482.2, AC053503.2, AC055866.1, AC062016.1, AC063956.1, AC063956.2, AC068135.1, AC068287.1,
AC069499.1, AC073130.2, AC078899.4, AC079767.3, AC083939.1, AC084121.14, AC087499.8, AC087651.1, AC087651.2, AC091069.1, AC091304.1, AC092421.1, AC092601.1, AC092628.3, AC097463.2, AC098784.1, AC103563.2, AC103563.6, AC104389.1, AC104389.2, AC104581.1, AC105009.1, AC106883.1, AC114755.2, AC126407.1,
AC127391.3, AC133104.2, AC136896.2, AC151960.1, ACTR3BP1, ACTR3BP6, AE000659.41, AE000660.21, AF196972.10, AF228730.13, AF254982.2, AGGF1P5, AGGF1P6, AGKP1, AL049872.1, AL135842.1, AL138751.1, AL158839.1, AL162426.1, AL356135.1, AL645922.1, ALDH7A1P3, ALDH7A1P4, AMELY, AP000244.11,
AP000350.8, AP000435.3, AP000457.2, AP000567.27, AP001506.1, AP001888.1, APOBEC3AP1, ARAFP1, ARAFP3, ARL2BPP8, ARSDP1, ARSFP1, ATG4AP1, ATP5F1AP8, ATP5F1EP1, ATP5MGP5, ATP6V0E1P4, AZU1P1, BNIP3P18, BNIP3P2, BNIP3P23, BNIP3P31, BNIP3P34, BPY2, BPY2B,
BPY2C, BPY2DP, BRK1P2, LINC02914, C1QL1P1, CDRT15P5, C2orf69P3, C2orf69P4, CDRT15P2, CDX4, CDY1, CDY10P, CDY11P, CDY12P, CDY13P, CDY14P, CDY15P, CDY17P, CDY18P, CDY19P, CDY1B, CDY20P, CDY22P, CDY23P, CDY2A,
CDY2B, CDY3P, CDY4P, CDY5P, CDY6P, CDY8P, CDY9P, CEACAMP3, CFTRP1, CFTRP2, CFTRP3, CH17-184J24.2, CH17-184J24.3, CH17-184J24.4, CH17-212P11.6, CH17-220P3.1, CH17-220P3.2, CH17-220P3.3, CH17-223I5.1, CH17-223I5.10, CH17-223I5.7, CH17-60O17.1, CH17-60O17.6, CHEK2P4, CLUHP1,
CLUHP2, CNN2P11, COX5BP8, COX6CP8, CR753845.1, CRB3P1, CRYGA, CRYGFP, CSN1S2AP, CSN2, CST12P, CST2P1, CST9LP1, CT476828.1, CT476828.10, CT476828.12, CT476828.13, CT476828.14, CT476828.15, CT476828.16, CT476828.17, CT476828.18, CT476828.19, CT476828.2, CT476828.23,
CT476828.24, CT476828.25, CT476828.3, CT476828.4, CT476828.6, CT476828.7, CT476828.8, CT476828.9, CT47A10, CT47A2, CT47A3, CT47A4, CT47A5, CT47A6, CT47A8, CT47A9, CTA-125H2.3, CTA-21C21.1, CTA-415G2.2, CTB-31C7.3, CTB-83J4.3, CTBP2P1, CTC-258N23.3, CTC-281M20.3, CTC-360J11.7,
CTC-457E21.4, CTC-457E21.7, CTC-459F4.8, CTC-575C13.3, CTD-2005D20.1, CTD-2022H16.1, CTD-2027G2.1, CTD-2031P19.4, CTD-2057D4.2, CTD-2060F24.1, CTD-2128F4.1, CTD-2144E22.11, CTD-2151A2.3, CTD-2151L9.2, CTD-2194M22.1, CTD-2197M16.1, CTD-2206N4.1, CTD-2267G17.2, CTD-2272G21.1, CTD-2272G21.3, CTD-2309H9.4, CTD-2336O2.4, CTD-2358C21.2, CTD-2526L21.2, CTD-2533K21.1
